Organism: Homo sapiens
Source: Probes & Drugs

Targets (5):
- CA1 (carbonic anhydrase 1): biochemical pActivity 6.88
- CA12 (carbonic anhydrase 12): biochemical pActivity 6.03
- CA14 (carbonic anhydrase 14): biochemical pActivity 6.08
- CA2 (carbonic anhydrase 2): biochemical pActivity 6.92
- CA7 (carbonic anhydrase 7): biochemical pActivity 6.52

Compound: BENZYLSULFAMIDE
